GO term: tRNA-dihydrouridine16 synthase activity
Species: Rattus norvegicus
Database: Gene Ontology annotations
Description: Catalysis of the reaction: a 5,6-dihydrouracil16 in tRNA + NAD(P) = H+ + a uracil16 in tRNA + NAD(P)H.
Identifier: GO:0102262
Parent terms: is a tRNA dihydrouridine synthase activity
Aspect: molecular function
Evidence codes: IEA electronic annotation; ISO sequence orthology; ISS sequence or structural similarity

Genes annotated directly (1):
- Dus1l (dihydrouridine synthase 1-like): enables, ISS; IEA; ISO
